Organism: Mus musculus
Source: Gene Ontology annotations
Aspect: molecular function
Evidence codes: IBA biological aspect of ancestor; IDA direct assay; IEA electronic annotation; IMP mutant phenotype; ISO sequence orthology; ISS sequence or structural similarity

Genes annotated directly (6):
- Sptlc2: contributes to, IDA PMID:9363775; ISO (occurs in liver); ISO; ISO PMID:25691431 | enables, IEA; ISS; ISO
- Sptlc3: enables, IEA; ISO; ISS; IBA
- Sptlc1: contributes to, ISO (occurs in liver); ISO; ISO PMID:25691431 | enables, IMP PMID:28100772; ISS; IBA; ISO
- Sptssb: contributes to, IDA PMID:26438849; ISS; IBA; IEA; 1 more
- Gm6993 (predicted gene 6993): contributes to, IBA; ISO | enables, ISO
- Sptssa: contributes to, IBA; ISO | enables, ISS; IEA; ISO; ISO PMID:25691431

Shown not to apply (1):
- Sptlc1 : enables, IDA PMID:9363775

GO term: serine C-palmitoyltransferase activity
Catalysis of the reaction: L-serine + H+ + palmitoyl-CoA = 3-dehydrosphinganine + CO2 + CoA.
Identifier: GO:0004758
Parent terms: is a C-palmitoyltransferase activity
